Gene set: GOBP_REGULATION_OF_ASTROCYTE_ACTIVATION
Species: Mus musculus
Database: MSigDB 2026.2.Mm, GO biological process
Description: regulation of astrocyte activation
Exact source: GO:0061888

Members (6):
Nr1d1, Csf1r, Clec16a, Ldlr, Trem2, Ttbk1
